Transcription factor: THAP1 (THAP domain containing 1)
Species: Homo sapiens
Database: ChEA3 tissue library, heart
Content: genes co-expressed with the factor in samples of this tissue

Co-expressed genes (300):
PRELID3B KRCC1 RNF11 CEP20 PLEKHF2 ARMC1 ARL8B SMIM13 ATG4C RBM18 POLR2K ARL14EP CCDC43 ZBED8L LAMTOR3 ERGIC2 ATG5 NAA30 RFK ABRAXAS2 ACTR6 ZNF271P TAPT1 MTMR6 RWDD4
AK6 ZCCHC10 TOMM70 MED7 VAPA NKIRAS1 SELENOT SNX3 ASNSD1 TMEM242 CCDC126 MRPL50 CREBL2 RPF1 RCHY1 PEX13 CNEP1R1 DPM1 FAM3C PPID MED21 PYROXD1 CHMP2B MSANTD4 UBL3
EMC2 EIF2S1 COMMD10 TEX30 GPATCH11 IKZF5 RNF139 COPS4 MFF KBTBD3 METTL18 TPMT PSMC6 GTPBP8 FBXL3 PPP1R3D RLIG1 ZFAND6 TBPL1 EBAG9 KPNA3 ALKBH1 COMMD8 PNPLA8 EIF3J
EIF5 TMEM126B ARL5A TSEN15 TTC1 SLC25A46 RNF13 SFR1 EIF2A LYRM2 DNAJC21 CCDC121 TRMT10C RNF146 PTER THOC7 OSER1 IFIT5 PPP2R3C TBK1 STXBP3 UPRT CRIPT MTFR1 NADK2
AIDA DUS4L DORIP1 RABL3 PCMT1 TXNDC9 SAP30L MRPS35 LYSMD3 CHCHD4 CGGBP1 NDUFAF7 PPP2CA FPGT MMGT1 TCAIM LYRM1 URI1 GGPS1 GTF2F2 BBS10 ZNF502 GNG10 SUB1 RAD1
REEP5 DNAJC15 TRMT1L SLAIN2 OXR1 DDX59 NDUFAF2 ANKRD49 BAG2 MTRES1 STX7 TMED5 TAOK3 GNPDA2 SAV1 RP9 MRPL18 KCTD9 PIGK FAM8A1 HSPA9 POLR2M PABIR1 ZNF542P UBE2D3
CHIC1 MKRN2 RBM7 PEX12 ING3 SYPL1 YIPF6 DHX32 ABHD10 IFTAP SOD1 RWDD1 C1GALT1C1 TTF1 RNF170 NMD3 CDC37L1 DNAJC28 FAABTP FASTKD2 HIKESHI GRPEL1 FASTKD3 ZNF181 ASTE1
TEFM TENT4B PPP2CB CDC26 SPRYD7 CALM2 FBXO45 MPC2 ZMPSTE24 MEAF6 QRSL1 C5orf15 MOCS2 KIFBP NDUFAF4 DRAM2 GZF1 TSN SH3GLB1 BAG5 ATP6V1D POLR1F SNRNP48 GNPAT MORN2
ANAPC10 GON7 EFCAB7 STYX NKAPL DDX1 KLHDC10 RAB33B SLC30A9 STT3B PLPBP MTRF1 TMEM47 SHLD3 BORCS7 KCMF1 RAB12 TRAPPC6B NCK1 CCDC50 TMEM220 ATAD1 EXOC5 IBTK MIX23
NR1D2 GLRX2 KATNA1 MMUT CISD1 CNBP ISCA1 TMED7 MRPL32 CUL2 PCGF5 HCCS KIF5B TIPRL YME1L1 SKP1 UFM1 MAP3K7 MRPS17 UNC50 SEPSECS EXOC1 TM2D1 RAB9A FBXO28
UFL1 MTDH TMBIM4 ZCRB1 COQ2 STAM2 PAIP1 MXI1 ODR4 HIGD1A ADK PDSS2 RRP15 AZI2 MRPL13 AK3 ANAPC13 RHEB BLZF1 KPNA4 CNOT7 LMBRD2 RAB5A DIMT1 NBN
CMC1 USP38 KDSR PPP2R5C NDFIP2 ZHX1 ABITRAM RAB4A OSBPL1A MRFAP1L1 MICU2 ARHGAP12 PMPCB CENPQ MDFIC SMIM19 FOXN2 C8orf76 PSMA4 ATG12 LZIC MTERF3 PDIK1L ARL6 DCTN4
